Transcription factor: Nr2e1 (nuclear receptor subfamily 2, group E, member 1)
Species: Mus musculus
Database: DoRothEA, low-confidence levels D and E
Confidence scale: A (highest, curated) to E (lowest, predicted from motifs or co-expression)

Confidence E, negative mode of regulation (3):
- Pax2 (paired box 2)
- Plce1 (phospholipase C, epsilon 1)
- Pten (phosphatase and tensin homolog)

Confidence E, positive mode of regulation (575):
Nhs, Mid1, Nin, Evx1, Xlr5c, Tc2n, Ccnl2, Ifna14, Ano5, Or51q1c, Kcnj9, Slc22a6, Cd109, Slc4a8, Zfp956, Isca2, Cdk11b, Atp1a3, Barhl2, Oog3, Yipf6, Fbxl2, Kif6, Zfp768, Or5w13,
Serpinb9f, Csad, Stam, Mtmr10, Olig1, Ms4a6d, Tbr1, Ppp1r9a, Zfp536, Rims2, Lhx2, Dglucy, Ric3, Cdk5r2, Rdh12, Neil2, Cds1, Top1, Sohlh1, Ehf, Brip1, Slc46a3, Ccdc70, Prmt2, Trrap,
Reck, Atp6ap1l, Supt20, Pramel12, Arrdc3, Ncan, Fgl2, Ifna9, Cfap107, Dnajc28, Zfp764, Camkv, Ifna15, Rit2, Pramel4, Uaca, Pramel17, Septin9, Slco1a6, Gpbp1, Adat1, Pdyn, Dennd2b, Pramel13, Rhobtb1,
Egflam, Nipsnap3b, Ddn, Ube2q2, Ifnb1, Nefl, C87977, Jph3, Cacng7, Or8k16, 0610030E20Rik, Pcbp3, Or5w14, Gjc1, Acaca, Prkg1, Mylk4, Zfand5, Hycc1, 3110040N11Rik, Sncb, Or4c11b, Serpinb9, Il33, Or8k18,
Nusap1, Or5w17, Decr1, Ano10, Bag4, Pramel55, Rprd1b, D16Ertd472e, Osbpl5, Lrrc17, Chd7, Pdcd6, Sugct, Rlbp1, Tinag, Ubap2, Mx2, Cacng2, Pomgnt2, Decr2, Cyria, Pthlh, Mtnap1, Glt1d1, Dusp21,
Cct8l1, Alpi, Ppp3cc, Tnnc2, AI429214, Smc1b, Dmd, Krt80, Lca5l, Pou6f2, Six3, Serpinb9e, Semg1, Ly6g5b, Nup155, Sptbn1, Ccdc32, Prkar1a, Mef2a, Bmx, Smim15, Tomm7, Dnmbp, Slc32a1, Spmip9,
Pcp2, Tubb2b, Cntln, Mturn, Alppl2, Gabra5, Aqp4, Rtn4, Htr5a, Tagln3, Esr2, Pgc, Garin2, Uqcrh, 4930522H14Rik, Xrra1, Gcnt7, C87414, Pramel5, Rxfp2, Dtna, Emsy, Mdc1, Polr3k, Ncoa6,
Rnf212b, Arl6, Cldn10, Svs3a, Unc79, Slc17a6, Dock5, Wwp1, Lypla1, Pgbd1, Hmgcs1, Hpcal1, Cpn1, Or10q12, Appl1, Sephs2, Slc7a2, H2-Ab1, Gabra6, Caln1, Unc45a, Smc6, Fabp7, Oog1, Pmepa1,
Cdkl1, Diras2, Fezf2, Th, Dsg1b, Nxph1, Spaca5, D630023F18Rik, Mx1, Casp14, Hydin, Ccer1, Ubr4, Lix1, Tmem68, Cables1, Setd2, Smarcb1, Rbl2, Abi3bp, Prkcz, Pramel1, Ndufs6, Tnks, Adam17,
Fermt1, Ulbp1, Bank1, Cngb3, C87499, Cabyr, Cul9, Or5w20, Dmgdh, Pmch, Ptgfr, Bivm, Iqgap2, Olig2, Arhgap45, Ifna13, Kitl, Mobp, Ifna12, Etnppl, Plppr1, Or5w15, Cdh2, Tmem184a, Rps6kb1,
Hnrnpl, Arih2, Arhgef28, Serpinb9h, Zfp574, Lrfn2, Dclre1c, Nrg3, Dsg1a, Nob1, Jdp2, Epha3, Mrtfb, Mfge8, Qser1, Pramel6, Dicer1, Ppp1r17, Oog4, Grem1, Tox2, Meis1, Ercc4, Vapa, Vps54,
Ltb4r2, Or4c11c, Lmbrd1, Abcc4, Or8k20, Fcsk, Piezo2, Gngt1, Gabrg2, Zmym4, Cplx2, Or4c11, Nt5c2, Adgb, A530016L24Rik, Dcc, Plekha7, Crh, Lhx1, Fbxl16, Lrtm2, Dsg1c, Plppr5, Cldn12, Or5w19,
Mad1l1, Slc43a1, Col11a1, Akp3, Clrn2, Ero1a, Ifna1, Or51q1, Csn1s1, Usp9y, Etv4, Otx1, Jazf1, Lmntd1, Vsnl1, Gabrg1, Vstm2b, Sox21, Tnnt1, Mybpc3, Pth, Tbc1d5, Sox11, Parvb, Pof1b,
Ralyl, Ccdc77, Ifna2, Svs3b, Usp8, Pramel11, Zfy1, Mrps27, Wac, Ms4a6c, Erc1, Slc9a4, Xlr5a, Ifna7, Csf2ra, Usp47, Dnajc16, Rpl19, Kmt5c, Mcm10, Mapk10, Dennd4c, Polg2, Or51b6b, Rbfox1,
Postn, Sel1l3, Zfp638, Adam28, Slc6a16, Tsc22d1, Epha10, Tmc3, Opalin, Emc7, Ercc1, Or5w16, Or8k17, Gpr142, Ifnab, BC061212, Foxg1, Zfp764l1, Zdhhc22, Otud7a, Tm9sf2, R3hdm2, Il6st, Echdc3, Crym,
Or10q1b, Serpinb9d, Pdzrn4, Hsd17b1, Tmcc3, Ifi27, Kctd4, Itgam, Esd, St8sia3, Zmiz2, Ppfia2, Ercc5, Csn3, Pramel48, Ston1, Galnt1, Lrrc47, Phrf1, Ifna4, Pgm1, Dock7, Bcl2l13, Tnpo1, Hoxa9,
Kif2b, Snrk, Polh, Fgd1, Ly6h, Ylpm1, Glis3, Otx2, Or8k21, Fjx1, Slc1a2, Slco1a5, Or5w12, Asah1, Or2j3, Slain2, Pramel39-ps, Sgcz, Senp6, Gkn1, Pramel7, Defb36, Arpp21, Ina, Ifna11,
Ankrd34b, Ddx19b, Dbf4, Xlr5b, Lrrc10, Pde4d, Uncx, Mthfr, Or13a1, Scmh1, Prpf39, Ppef1, Snx33, Pbld1, Cngb1, Ap4e1, Pfkp, Rph3a, Slco1a4, Rpn2, Prkcg, Arfgap3, Or10q1, Pramel52-ps, Abcb5,
Mageb18, Or51b6, Neurod6, Usp25, Fam229a, Banp, Lrriq1, Cmtr2, Smad3, Hpca, Trappc13, Myof, Elmo1, Htr2c, Avp, Or2c1, Ces5a, Mios, Usp54, Ddx5, Adh1, Fam13a, Patj, Dscam, Mysm1,
Riok1, Pramel16, Kcnj4, Exoc5, Mog, Slco1b2, Erich3, Wbp2nl, Uggt2, Sphkap, Gbp2, Gpr6, Gjb6, Homer2, Kif23, Kpna2, Serpinb9b, Ttc19, Rbbp8, Pbld2, Afm, Ifna5, Rrp12, Mrpl27, Ttll7,
Arx, Nutm2, Gabra1, Ctxn3, Slco1a1, Bnc2, Synpr, Gad2, Adgrf5, Tnr, Gbp2b, Zfy2, Mtmr3, Ermap, Serpinb9g, Syk, Mlc1, Pramel14, Or6c68, Ddx19a, Uso1, Pdpr, Sry, Trit1, Or9q1,
Folh1, Klrk1, Cmpk2, C130073F10Rik, Ankrd55, Cacna1e, Tmem132d, Ntsr2, Tmem235, Ifna6, Rcbtb2, Zfp541, Adamts12, Kcnq2, Tex55, Eif4g3, Ccdc81, Pramel15, Spaca1, Vstm2a, Gpatch11, Lancl3, Ccnt1, Klhl33, Rapgef3,
Gfap, Saxo5, Cblif, 6030458C11Rik, Oog2, Rfx4, Far2, Or2at4, Piga, Zscan25, Serpinb9c, Tmtc1, Ms4a6b, Cat, Trim23, Zfp78, Cacng3, Sst, Abcc9, Arhgap21, BC080695, Myh13, Ifna16, Nek9, Grin1
